# Endogenous_cannabinoid_signaling

Organism: Homo sapiens
Source: Harmonizome dataset PANTHER Pathways
Set type: pathway
Association: protein-pathway associations from curated pathways
Measurement: association by literature curation

Genes (23):
- CACNA1A (calcium voltage-gated channel subunit alpha1 A)
- CACNA1B (calcium voltage-gated channel subunit alpha1 B)
- CACNA1G (calcium voltage-gated channel subunit alpha1 G)
- CNR1 (cannabinoid receptor 1)
- GNAI1 (G protein subunit alpha i1)
- GNAI3 (G protein subunit alpha i3)
- GNAO1 (G protein subunit alpha o1)
- GNB1 (G protein subunit beta 1)
- GNB2 (G protein subunit beta 2)
- GNB3 (G protein subunit beta 3)
- GNB4 (G protein subunit beta 4)
- GNG11 (G protein subunit gamma 11)
- GNG3 (G protein subunit gamma 3)
- GNG4 (G protein subunit gamma 4)
- GNG5 (G protein subunit gamma 5)
- GNG7 (G protein subunit gamma 7)
- GNG8 (G protein subunit gamma 8)
- GNGT2 (G protein subunit gamma transducin 2)
- GRM1 (glutamate metabotropic receptor 1)
- GRM5 (glutamate metabotropic receptor 5)
- PLCB1 (phospholipase C beta 1)
- PLCB2 (phospholipase C beta 2)
- PLCB3 (phospholipase C beta 3)
